Organism: Homo sapiens
Source: GenCC gene-disease validity submissions

Genes (1):
- SCN2A (sodium voltage-gated channel alpha subunit 2): strong (autosomal dominant, Ambry Genetics); strong (autosomal dominant, Labcorp Genetics (formerly Invitae)) PMID:15048894 PMID:16417554

Disease: seizures, benign familial infantile, 3
Identifier: MONDO:0011904
